# positive regulation of epidermal cell differentiation

Organism: Rattus norvegicus
Source: Gene Ontology annotations
Aspect: biological process
Evidence codes: IEA electronic annotation; ISO sequence orthology; ISS sequence or structural similarity

Any process that activates or increases the frequency, rate or extent of epidermal cell differentiation.

Genes annotated directly (8):
- Bmp4 (bone morphogenetic protein 4): involved in, ISS; ISO
- Dsg1 (desmoglein 1): involved in, IEA; ISO
- Kdf1 (keratinocyte differentiation factor 1): involved in, ISS; IEA; ISO
- Ptch1 (patched 1): acts upstream of or within, ISO | involved in, IEA
- Ptch2 (patched 2): acts upstream of or within, ISO | involved in, IEA
- Sfn (stratifin): involved in, ISO
- Sfrp4 (secreted frizzled-related protein 4): involved in, ISO
- Sult2b1 (sulfotransferase family 2B member 1): involved in, IEA; ISO

Further genes annotated to more specific terms (23):
- Ovol2 (ovo-like zinc finger 2)
- Ncoa3 (nuclear receptor coactivator 3)
- Cops3 (COP9 signalosome subunit 3)
- Vdr (vitamin D receptor)
- Macroh2a1 (macroH2A.1 histone)
- Prkch (protein kinase C, eta)
- Foxc1 (forkhead box C1)
- Numa1 (nuclear mitotic apparatus protein 1)
- Pkp1 (plakophilin 1)
- Alox15b (arachidonate 15-lipoxygenase, type B)
- Sprr5 (small proline rich protein 5)
- Krt14 (keratin 14)
- Mir125b1 (microRNA 125b-1)
- Notch1 (notch receptor 1)
- Etv4 (ETS variant transcription factor 4)
- Macroh2a2 (macroH2A.2 histone)
- Mir125b2 (microRNA 125b-2)
- Dsp (desmoplakin)
- Med1 (mediator complex subunit 1)
- Nme2 (NME/NM23 nucleoside diphosphate kinase 2)
- Trim16 (tripartite motif-containing 16)
- Atoh1 (atonal bHLH transcription factor 1)
- Cyp27b1 (cytochrome P450, family 27, subfamily b, polypeptide 1)

Identifier: GO:0045606
Synonyms: up regulation of epidermal cell differentiation; up-regulation of epidermal cell differentiation; upregulation of epidermal cell differentiation
Parent terms: is a positive regulation of epithelial cell differentiation; is a regulation of epidermal cell differentiation; is a positive regulation of epidermis development
Regulates: positively regulates epidermal cell differentiation
Child terms with annotated genes: positive regulation of inner ear auditory receptor cell differentiation (1); positive regulation of keratinocyte differentiation (24)
